# protein localization to kinetochore

Organism: Candida tropicalis MYA-3404
Source: Gene Ontology annotations
Aspect: biological process
Evidence codes: IEA electronic annotation

Any process in which a protein is transported to, or maintained at, the kinetochore.

Genes annotated directly (1):
- MTW1 (MIND complex subunit): acts upstream of or within, IEA

Identifier: GO:0034501
Synonyms: protein localisation to kinetochore
Parent terms: is a protein localization to chromosome, centromeric region; is a protein localization to condensed chromosome
